# Antley-Bixler syndrome without disordered steroidogenesis

Organism: Rattus norvegicus
Source: Rat Genome Database disease ontology annotations
Evidence codes: ISO sequence orthology

An Antley-Bixler syndrome that has material basis in heterozygous mutation in a fibroblast growth factor receptor gene, FGFR2, on chromosome 10q26 and is an exclusively skeletal form of Antley-Bixler syndrome.

Genes annotated directly (2):
- Fgfr2 (fibroblast growth factor receptor 2): ISO from OMIM; ISO from ClinVar PMID:10067911
- Por (cytochrome p450 oxidoreductase): ISO from ClinVar PMID:18230729

Identifier: DOID:0081290
Synonyms: ABS2; Antley-Bixler syndrome without genital anomalies or disordered steroidogenesis
Parent terms: is a autosomal dominant disease; is a Antley-Bixler syndrome
